Organism: Homo sapiens
Source: Enrichr library DisGeNET
Set type: genes associated with a disease
Resource: https://www.disgenet.org

Genes (107):
- TMPRSS6 (transmembrane serine protease 6)
- C1orf105 (chromosome 1 open reading frame 105)
- BET1L (Bet1 golgi vesicular membrane trafficking protein like)
- USF2 (upstream transcription factor 2, c-fos interacting)
- TFR2 (transferrin receptor 2)
- SLC4A1 (solute carrier family 4 member 1 (Diego blood group))
- ATP2B4 (ATPase plasma membrane Ca2+ transporting 4)
- E2F2 (E2F transcription factor 2)
- PLD1 (phospholipase D1)
- DNAJC13 (DnaJ heat shock protein family (Hsp40) member C13)
- PNKD (PNKD metallo-beta-lactamase domain containing)
- SEC14L4 (SEC14 like lipid binding 4)
- DNAJA4 (DnaJ heat shock protein family (Hsp40) member A4)
- ITSN1 (intersectin 1)
- CD82 (CD82 molecule)
- SLC22A23 (solute carrier family 22 member 23)
- ILKAP (ILK associated serine/threonine phosphatase)
- SMOC1 (SPARC related modular calcium binding 1)
- HK1 (hexokinase 1)
- GFI1B (growth factor independent 1B transcriptional repressor)
- PPP1R15A (protein phosphatase 1 regulatory subunit 15A)
- UBE2L3 (ubiquitin conjugating enzyme E2 L3)
- LPCAT3 (lysophosphatidylcholine acyltransferase 3)
- STX7 (syntaxin 7)
- CRAT (carnitine O-acetyltransferase)
- ARK2N (arkadia (RNF111) N-terminal like PKA signaling regulator 2N)
- C3orf62 (chromosome 3 open reading frame 62)
- APOE (apolipoprotein E)
- ATP1B3 (ATPase Na+/K+ transporting subunit beta 3)
- TYMP (thymidine phosphorylase)
- TBC1D12 (TBC1 domain family member 12)
- AXIN1 (axin 1)
- ALDH6A1 (aldehyde dehydrogenase 6 family member A1)
- SOX6 (SRY-box transcription factor 6)
- TF (transferrin)
- RRM1 (ribonucleotide reductase catalytic subunit M1)
- THRB (thyroid hormone receptor beta)
- LUC7L (LUC7 like)
- PABPC4 (poly(A) binding protein cytoplasmic 4)
- GAS6 (growth arrest specific 6)
- MARCHF8
- NOL4L (nucleolar protein 4 like)
- NT5C3A (5'-nucleotidase, cytosolic IIIA)
- CPEB4 (cytoplasmic polyadenylation element binding protein 4)
- FADS1 (fatty acid desaturase 1)
- SMIM1 (small integral membrane protein 1 (Vel blood group))
- G6PD (glucose-6-phosphate dehydrogenase)
- AP1M2 (adaptor related protein complex 1 subunit mu 2)
- TAOK3 (TAO kinase 3)
- ATP11A (ATPase phospholipid transporting 11A)
- SLC12A2-DT (SLC12A2 divergent transcript)
- TRIM10 (tripartite motif containing 10)
- MYO1D (myosin ID)
- FCHO2 (FCH and mu domain containing endocytic adaptor 2)
- KANK2 (KN motif and ankyrin repeat domains 2)
- RHCE (Rh blood group CcEe antigens)
- FOXK2 (forkhead box K2)
- SLC25A37 (solute carrier family 25 member 37)
- RAC1 (Rac family small GTPase 1)
- RCL1 (RNA terminal phosphate cyclase like 1)
- PRTFDC1 (phosphoribosyl transferase domain containing 1)
- CCND3 (cyclin D3)
- TMC6 (transmembrane channel like 6)
- GCKR (glucokinase regulator)
- ANK1 (ankyrin 1)
- SLC12A7 (solute carrier family 12 member 7)
- TEX9 (testis expressed 9)
- TRIM58 (tripartite motif containing 58)
- CLMP (CXADR like cell adhesion molecule)
- FAM222B (family with sequence similarity 222 member B)
- NEK2 (NIMA related kinase 2)
- EHBP1L1 (EH domain binding protein 1 like 1)
- FAM86B3P (family with sequence similarity 86 member B3, pseudogene)
- CCDC162P (coiled-coil domain containing 162, pseudogene)
- SHBG (sex hormone binding globulin)
- CERS6 (ceramide synthase 6)
- TUBD1 (tubulin delta 1)
- HBS1L (HBS1 like translational GTPase)
- WIPI1 (WD repeat domain, phosphoinositide interacting 1)
- TMEM259 (transmembrane protein 259)
- SPTB (spectrin beta, erythrocytic)
- MYO9B (myosin IXB)
- GPR161 (G protein-coupled receptor 161)
- ARL17A (ARF like GTPase 17A)
- SPTA1 (spectrin alpha, erythrocytic 1)
- SKP2 (S-phase kinase associated protein 2)
- PSMB5 (proteasome 20S subunit beta 5)
- SLC2A1-DT (SLC2A1 divergent transcript)
- PNPLA3 (patatin like domain 3, 1-acylglycerol-3-phosphate O-acyltransferase)
- TMBIM1 (transmembrane BAX inhibitor motif containing 1)
- GALNT2 (polypeptide N-acetylgalactosaminyltransferase 2)
- DIP2B (DIP2 acetate--CoA ligase B (putative))
- WDR20 (WD repeat domain 20)
- PAPLN (papilin, proteoglycan like sulfated glycoprotein)
- CHAF1A (chromatin assembly factor 1 subunit A)
- CDH3 (cadherin 3)
- BCL11A (BCL11 transcription factor A)
- FRMD4A (FERM domain containing 4A)
- EIF2AK4 (eukaryotic translation initiation factor 2 alpha kinase 4)
- FNDC3B (fibronectin type III domain containing 3B)
- UGCG (UDP-glucose ceramide glucosyltransferase)
- CD2AP (CD2 associated protein)
- NT5C2 (5'-nucleotidase, cytosolic II)
- ANKRD27 (ankyrin repeat domain 27)
- INPP5B (inositol polyphosphate-5-phosphatase B)
- BNIP3L (BCL2 interacting protein 3 like)
- RSRP1 (arginine and serine rich protein 1)

Set: RDW - Red blood cell distribution width result
